Retinal
Homo sapiens, Harmonizome dataset MW Enzyme Metabolite Associations

An enal that consists of 3,7-dimethyl-9-nona-2,4,6,8-tetraenal (double bond geometry unspecified) carrying a 2,6,6-trimethylcyclohex-1-en-1-yl group at the 9-position. (Chemical Entities of Biological Interest Ontology, CHEBI_15035)

Link: https://www.kegg.jp/entry/C00376
Set type: metabolite
Association: protein-metabolite associations from low-throughput or high-throughput metabolomics studies
Measurement: association by data aggregation

Genes (21):
HSD17B6 RDH12 ADH6 AOX1 RDH11 DHRS9 ALDH1A1 SDR16C5 ADH4 ALDH1A2 ALDH1A3 RDH13 ADH1B DHRS4 RDH16 ADH1A RDH10 RDH8 ADH7 ADH1C DHRS3
